holoprosencephaly 4
Homo sapiens, Alliance of Genome Resources disease annotations

A holoprosencephaly that has material basis in heterozygous mutation in the TGIF gene on chromosome 18p11.

Identifier: DOID:0110880
Synonyms: HPE4
Parent terms: is a autosomal dominant disease; is a holoprosencephaly
Evidence codes: IAGP association of genotype and phenotype; IEA electronic annotation

Associated genes (1):
- TGIF1 (TGFB induced factor homeobox 1): implicated via orthology, IEA based on Tgif1 (Mmu) | implicated, IAGP
